GO term: clathrin-coated vesicle membrane
Species: Macaca mulatta
Database: Gene Ontology annotations
Description: The lipid bilayer surrounding a clathrin-coated vesicle.
Identifier: GO:0030665
Parent terms: is a coated vesicle membrane; part of clathrin-coated vesicle
Child terms with annotated genes: trans-Golgi network transport vesicle membrane (18); clathrin vesicle coat (31); clathrin-coated endocytic vesicle membrane (14)
Aspect: cellular component
Evidence codes: IEA electronic annotation

Genes annotated directly: located in, IEA (29):
- ADCY8 (adenylate cyclase 8)
- AP1G1 (adaptor related protein complex 1 subunit gamma 1)
- AP1M1 (adaptor related protein complex 1 subunit mu 1)
- AP1M2 (adaptor related protein complex 1 subunit mu 2)
- AP3B1 (adaptor related protein complex 3 subunit beta 1)
- AP3B2 (adaptor related protein complex 3 subunit beta 2)
- ATP6AP2 (ATPase H+ transporting accessory protein 2)
- ATP6V0A1 (ATPase H+ transporting V0 subunit a1)
- ATP6V0B (ATPase H+ transporting V0 subunit b)
- ATP6V0C (ATPase H+ transporting V0 subunit c)
- ATP6V0D1 (ATPase H+ transporting V0 subunit d1)
- ATP6V1A (ATPase H+ transporting V1 subunit A)
- ATP6V1B2 (ATPase H+ transporting V1 subunit B2)
- ATP6V1C1 (ATPase H+ transporting V1 subunit C1)
- ATP6V1D (ATPase H+ transporting V1 subunit D)
- ATP6V1G2 (ATPase H+ transporting V1 subunit G2)
- ATP6V1H (ATPase H+ transporting V1 subunit H)
- CEMIP (cell migration inducing hyaluronidase 1)
- DBNL (drebrin like)
- DENND1A (DENN domain containing 1A)
- DPH2 (diphthamide biosynthesis 2)
- F7E5P0
- HIP1 (huntingtin interacting protein 1)
- HIP1R (huntingtin interacting protein 1 related)
- LOC114677611 (V-type proton ATPase 16 kDa proteolipid subunit c pseudogene)
- NECAP1 (NECAP endocytosis associated 1)
- NECAP2 (NECAP endocytosis associated 2)
- REEP6 (receptor accessory protein 6)
- UBE2D4 (ubiquitin conjugating enzyme E2 D4)

Further genes annotated to more specific terms (33):
- AP1S3 (adaptor related protein complex 1 subunit sigma 3)
- TBC1D5 (TBC1 domain family member 5)
- CLTA (clathrin light chain A)
- AP2B1 (adaptor related protein complex 2 subunit beta 1)
- AP2A1 (adaptor related protein complex 2 subunit alpha 1)
- SYT1 (synaptotagmin 1)
- SYNRG (synergin gamma)
- CLTB (clathrin light chain B)
- HBEGF (heparin binding EGF like growth factor)
- CLTC (clathrin heavy chain)
- CLINT1 (clathrin interactor 1)
- AP1G2 (adaptor related protein complex 1 subunit gamma 2)
- EPS15 (epidermal growth factor receptor pathway substrate 15)
- AP2S1 (adaptor related protein complex 2 subunit sigma 1)
- EPN1 (epsin 1)
- RASSF9 (Ras association domain family member 9)
- EPN3 (epsin 3)
- AP1B1 (adaptor related protein complex 1 subunit beta 1)
- ENTHD1 (ENTH domain containing 1)
- CLBA1 (clathrin binding box of aftiphilin containing 1)
- SLC18A3 (solute carrier family 18 member A3)
- AREG (amphiregulin)
- SYT2 (synaptotagmin 2)
- CLTCL1 (clathrin heavy chain like 1)
- AFTPH (aftiphilin)
- AP2M1 (adaptor related protein complex 2 subunit mu 1)
- EPN2 (epsin 2)
- TYRP1 (tyrosinase related protein 1)
- AP4B1 (adaptor related protein complex 4 subunit beta 1)
- STON2 (stonin 2)
- AP1S1 (adaptor related protein complex 1 subunit sigma 1)
- AP1S2 (adaptor related protein complex 1 subunit sigma 2)
- AP2A2 (adaptor related protein complex 2 subunit alpha 2)
